Organism: Homo sapiens
Source: miEAA, GO Annotations indirect mature

microRNAs (245):
hsa-miR-6782-3p, hsa-miR-766-5p, hsa-miR-494-3p, hsa-miR-140-3p, hsa-miR-8485, hsa-miR-34a-5p, hsa-miR-218-5p, hsa-miR-183-3p, hsa-miR-20b-5p, hsa-miR-4643, hsa-miR-3613-5p, hsa-miR-137-3p, hsa-miR-4310, hsa-miR-561-5p, hsa-miR-384, hsa-miR-644a, hsa-miR-155-3p, hsa-miR-3663-3p, hsa-miR-5739, hsa-miR-301a-5p, hsa-miR-2682-5p, hsa-miR-6132, hsa-miR-6761-5p, hsa-miR-449a, hsa-miR-501-3p,
hsa-miR-371b-5p, hsa-miR-32-3p, hsa-miR-4430, hsa-miR-6749-3p, hsa-miR-607, hsa-miR-3941, hsa-miR-340-5p, hsa-miR-498-5p, hsa-miR-4801, hsa-miR-4458, hsa-miR-4534, hsa-miR-504-3p, hsa-miR-1298-5p, hsa-miR-21-5p, hsa-miR-4761-5p, hsa-miR-222-3p, hsa-miR-22-3p, hsa-miR-1179, hsa-miR-1247-3p, hsa-miR-5091, hsa-miR-10b-3p, hsa-miR-219a-2-3p, hsa-miR-4717-5p, hsa-miR-214-5p, hsa-miR-373-5p,
hsa-miR-29c-3p, hsa-miR-372-5p, hsa-miR-339-5p, hsa-miR-3685, hsa-miR-122-5p, hsa-let-7c-5p, hsa-miR-6515-3p, hsa-miR-6871-3p, hsa-miR-4662b, hsa-miR-3915, hsa-miR-145-5p, hsa-miR-302b-5p, hsa-let-7f-5p, hsa-miR-187-5p, hsa-miR-767-5p, hsa-miR-504-5p, hsa-miR-3619-5p, hsa-miR-4639-3p, hsa-miR-502-3p, hsa-miR-26b-5p, hsa-miR-2054, hsa-let-7b-5p, hsa-miR-8054, hsa-miR-891a-3p, hsa-miR-6838-5p,
hsa-miR-3688-5p, hsa-miR-646, hsa-let-7g-5p, hsa-miR-885-3p, hsa-miR-506-3p, hsa-miR-6757-3p, hsa-miR-6090, hsa-miR-129-5p, hsa-miR-4753-3p, hsa-miR-107, hsa-miR-548c-3p, hsa-miR-34b-5p, hsa-miR-221-3p, hsa-miR-7154-3p, hsa-miR-4724-5p, hsa-miR-4291, hsa-miR-4789-3p, hsa-miR-34b-3p, hsa-miR-15b-5p, hsa-miR-185-5p, hsa-miR-4668-5p, hsa-miR-8082, hsa-miR-4680-3p, hsa-miR-922, hsa-let-7e-5p,
hsa-miR-7855-5p, hsa-miR-4657, hsa-miR-4326, hsa-miR-3922-5p, hsa-miR-5693, hsa-miR-193b-3p, hsa-miR-9-5p, hsa-miR-6499-3p, hsa-let-7i-5p, hsa-miR-3671, hsa-miR-1304-3p, hsa-miR-548n, hsa-miR-302f, hsa-miR-491-3p, hsa-miR-1972, hsa-miR-296-3p, hsa-miR-6868-5p, hsa-miR-143-5p, hsa-miR-551b-5p, hsa-miR-29b-3p, hsa-miR-5698, hsa-miR-6894-5p, hsa-miR-6790-3p, hsa-miR-216b-5p, hsa-miR-4753-5p,
hsa-miR-3913-5p, hsa-miR-195-5p, hsa-miR-342-3p, hsa-miR-6805-5p, hsa-miR-4330, hsa-miR-1-5p, hsa-miR-29a-3p, hsa-miR-129-2-3p, hsa-miR-449c-5p, hsa-miR-625-5p, hsa-miR-512-5p, hsa-miR-6821-3p, hsa-miR-200a-3p, hsa-miR-4426, hsa-miR-450a-1-3p, hsa-miR-3928-3p, hsa-miR-670-3p, hsa-miR-329-3p, hsa-miR-624-5p, hsa-miR-3652, hsa-miR-765, hsa-miR-6732-5p, hsa-miR-103a-3p, hsa-miR-6794-5p, hsa-miR-378a-3p,
hsa-miR-3159, hsa-miR-98-5p, hsa-miR-564, hsa-miR-466, hsa-miR-5682, hsa-miR-324-3p, hsa-miR-616-5p, hsa-miR-4278, hsa-miR-34a-3p, hsa-miR-5587-3p, hsa-miR-892b, hsa-miR-761, hsa-miR-888-5p, hsa-miR-4716-3p, hsa-miR-155-5p, hsa-miR-513c-3p, hsa-miR-4731-3p, hsa-miR-34c-5p, hsa-miR-615-3p, hsa-miR-3657, hsa-miR-6513-5p, hsa-miR-6809-3p, hsa-miR-6716-3p, hsa-miR-424-5p, hsa-miR-5195-3p,
hsa-miR-3130-5p, hsa-miR-3606-3p, hsa-miR-6794-3p, hsa-miR-6836-5p, hsa-miR-147a, hsa-miR-3911, hsa-miR-1226-3p, hsa-miR-500b-3p, hsa-miR-6845-3p, hsa-miR-301b-5p, hsa-miR-320a-3p, hsa-miR-6801-5p, hsa-miR-7847-3p, hsa-miR-3135b, hsa-miR-449b-5p, hsa-miR-5197-5p, hsa-miR-211-5p, hsa-miR-203a-3p, hsa-miR-7152-5p, hsa-miR-1266-3p, hsa-miR-452-5p, hsa-let-7a-5p, hsa-miR-4750-3p, hsa-miR-548v, hsa-miR-214-3p,
hsa-miR-124-3p, hsa-miR-1236-3p, hsa-miR-4669, hsa-miR-4647, hsa-miR-5587-5p, hsa-miR-942-5p, hsa-miR-30a-3p, hsa-miR-7157-5p, hsa-miR-628-5p, hsa-miR-4482-5p, hsa-miR-3122, hsa-miR-621, hsa-miR-7853-5p, hsa-miR-491-5p, hsa-miR-105-5p, hsa-miR-497-5p, hsa-let-7d-5p, hsa-miR-26a-5p, hsa-miR-541-5p, hsa-miR-548av-5p, hsa-miR-4256, hsa-miR-195-3p, hsa-miR-7113-3p, hsa-miR-513a-3p, hsa-miR-8064,
hsa-miR-205-5p, hsa-miR-302c-5p, hsa-miR-4491, hsa-miR-16-5p, hsa-miR-603, hsa-miR-362-3p, hsa-miR-203a-5p, hsa-miR-3138, hsa-miR-371a-5p, hsa-miR-4693-3p, hsa-miR-548k, hsa-miR-4500, hsa-miR-302d-5p, hsa-miR-3148, hsa-miR-569, hsa-miR-15a-5p, hsa-miR-4714-5p, hsa-miR-191-5p, hsa-miR-7849-3p, hsa-miR-1303

microRNA set: regulation of erythrocyte differentiation (GO:0045646)
